Organism: Homo sapiens
Source: Harmonizome dataset HPO Gene-Disease Associations
Set type: phenotype
Association: gene-phenotype associations by mapping disease genes to disease phenotypes
Measurement: association by data aggregation

Genes (301):
AAAS AARS1 ABCA1 ABCC8 ABCD1 ABHD12 ACO2 ADA2 AFG3L2 AGPAT2 AGXT AIFM1 AIP ALAD AMACR AMN AP1S1 APOA1 APP APTX AR ARSA ATL1 ATL3 ATP13A2
ATP5F1E ATP7A ATP7B ATXN1 ATXN2 ATXN3 ATXN8 ATXN8OS BAG3 BRAF BSCL2 C19orf12 C4A CA2 CACNA1A CALR CASR CAV1 CBLIF CCT5 CISD2 CLCF1 CLPP COASY COMP
CPOX CTDP1 CTLA4 CTSC CUBN CYP27A1 CYP7B1 DARS2 DCAF8 DDHD1 DGUOK DHH DNASE1L3 DNM2 DNMT1 DYNC1H1 EDNRB EGR2 ELOVL5 ELP1 ERCC1 ERCC2 ERCC5 ERCC6 ERCC8
FAH FBN1 FGD4 FGF14 FIG4 FLII FLVCR1 FMR1 FOS FUCA1 FXN GALC GAN GARS1 GBA2 GBE1 GCK GCLC GDAP1 GJB1 GJC2 GLA GMPPA GNA11 GNB4
GPI GSN H19 HADHA HADHB HARS2 HBB HDAC4 HDAC8 HINT1 HK1 HLA-B HLA-DPB1 HMBS HPGD HSD17B4 HSD3B7 HSPB1 HSPB3 HSPB8 HSPD1 HYCC1 IGF2 IL10 IL12RB2
IL23R INF2 INS INSR JAK2 KARS1 KCNJ1 KCNJ10 KCNJ11 KCNQ1OT1 KCNQ2 KCNQ3 KIF1A KIF1B KIF5A KIT KRAS LARS2 LDB3 LIFR LITAF LMNA LRSAM1 LYST MANBA
MATR3 MED25 MEFV MFN2 MLH1 MPC1 MPL MPV17 MPZ MSH2 MSH6 MT-CO1 MT-CO2 MT-CO3 MT-ND1 MT-ND4 MT-ND5 MT-ND6 MT-TF MT-TH MT-TL1 MT-TQ MT-TS1 MT-TS2 MT-TW
MTHFR MTMR2 MTRFR MYD88 MYOT NAGA NDN NDRG1 NEFL NF2 NGF NGLY1 NIPA1 NIPBL NLRP3 NOD2 NOTCH2 NOTCH3 NTRK1 OPA1 OSMR PDE4D PDSS1 PDYN PEX11B
PEX12 PEX7 PGM3 PHF6 PHYH PLEKHG5 PMM2 PMP22 PMS2 POLG POLR3A PPOX PPP2R2B PRICKLE1 PRICKLE2 PRKAR1A PRKCG PRPS1 PRRT2 PRTN3 PRX PSAP PTPN22 RAB18 RAB3GAP1
RAB3GAP2 RAB7A RAD21 RAI1 REEP1 RETREG1 RMND1 RNF170 RPIA RTN2 SACS SAR1B SBF1 SBF2 SCN11A SCN2A SCN4A SCN9A SEPTIN9 SERPING1 SERPINI1 SETX SH2B3 SH3TC2 SHANK3
SIL1 SLC12A1 SLC12A3 SLC12A6 SLC25A15 SLC25A19 SLC2A1 SLC30A10 SLC46A1 SLC52A3 SLCO2A1 SMC1A SMC3 SNAP29 SNRPN SOX10 SPAST SPG11 SPG21 SPG7 SPTBN2 SPTLC1 SPTLC2 STAT4 SUCLA2
TBC1D20 TBP TDP1 TET2 TFG THPO TLR4 TNFRSF1A TNXB TP53 TPI1 TPP1 TRIM2 TRPV4 TTPA TTR TUBB3 TWNK TYMP VPS13A WAS WASHC5 WFS1 WIPF1 YARS1
ZFYVE26

Set: peripheral neuropathy
A neuropathy that is located_in nerves of the peripheral nervous system. (Human Disease Ontology, DOID_0060053)
Link: http://compbio.charite.de/hpoweb/showterm?id=HP:0009830
